Phenotype: abnormal vegetative cell morphology
Species: Schizosaccharomyces pombe
Database: PomBase single-locus phenotype annotations
Description: A cell phenotype in which cell morphology (i.e. the size, shape, or structure of the cell) is altered in the vegetative growth phase of the life cycle.
Identifier: FYPO:0001118
Synonyms: abnormal cell morphology during vegetative growth
Parent terms: is a abnormal cell morphology; is a abnormal cellular physical quality phenotype during vegetative growth
Child terms with annotated genes: small vegetative cell (114); swollen vegetative cell (90); abnormal vegetative cell shape (1584); inviable vegetative cell with abnormal cell morphology (644)
Further genes annotated only to more specific terms: 1669

Genes whose perturbation gives this phenotype (19):
- bgs4 (cell wall and secondary septum 1,6 branched 1,3-beta-glucan synthase catalytic subunit Bgs4): bgs4+ (wild_type, Overexpression, microscopy) PMID:15615781
- cap1 (adenylyl cyclase-associated protein Cap1): cap1delta::ura4+ (partial_amino_acid_deletion, Not assayed or wild type, microscopy) PMID:1550959
- cbf11 (DNA-binding transcription factor, CBF1/Su(H)/LAG-1 family Cbf11): cbf11(DBM) (amino_acid_mutation, Not assayed or wild type, microscopy) PMID:38482739
- cmk1 (calcium/calmodulin-dependent protein kinase Cmk1): cmk1-T192D (amino_acid_mutation, Overexpression, microscopy) PMID:10617667
- ctp1 (CtIP family endonuclease): ctp1delta (deletion, microscopy) PMID:19211838
- cwh43 (glycosylceramide biosynthesis protein): cwh43-G300E (amino_acid_mutation, Not assayed or wild type, microscopy) PMID:30072439; cwh43-W605->stop (partial_amino_acid_deletion, Not assayed or wild type, microscopy) PMID:30072439; cwh43-G803R (amino_acid_mutation, Not assayed or wild type, microscopy) PMID:30072439; 5 more
- end4 (clathrin adaptor End4): end4delta (deletion, microscopy) PMID:15827087
- mre11 (Mre11 nuclease): mre11-D65N (amino_acid_mutation, Not assayed or wild type, microscopy) PMID:19211838; mre11delta (deletion, microscopy) PMID:19211838; mre11-D25A (amino_acid_mutation, Knockdown, microscopy) PMID:19211838; 5 more
- pcn1 (DNA polymerase delta processivity factor): pcn1-4 (amino_acid_mutation, Not assayed or wild type, microscopy) PMID:8663159
- pik3 (phosphatidylinositol 3-kinase Pik3): pik3::ura4 (disruption, Not assayed or wild type, microscopy) PMID:7772832
- pka1 (cAMP-dependent protein kinase catalytic subunit Pka1): pka1-sam6 (partial_amino_acid_deletion, Not assayed or wild type, microscopy) PMID:21869531
- red1 (protein Red1): red1-H637I (amino_acid_mutation, Not assayed or wild type, microscopy) PMID:21317872
- red5 (zinc finger CCCH domain-containing protein): red5deltaC332-376 (partial_amino_acid_deletion, Not assayed or wild type, microscopy) PMID:23658229
- rga10 (Rho-type GTPase-activating protein): rga10delta (deletion, microscopy) PMID:34006635; rga10-GAPinactive (unknown, Not assayed or wild type, microscopy) PMID:34006635; rga10-R123P&GAPinactive (unknown, Not assayed or wild type, microscopy) PMID:34006635
- rho2 (Rho family GTPase Rho2): rho2delta (deletion, microscopy) PMID:9405296
- tef101 (translation elongation factor EF-1 alpha Ef1a-a): tef101+ (wild_type, Overexpression, microscopy) PMID:10526238
- tef103 (translation elongation factor EF-1 alpha Ef1a-c): tef103+ (wild_type, Overexpression, microscopy) PMID:10526238
- tnr3 (thiamine diphosphokinase Tnr3/ Nudix hydrolase fusion protein): tnr3-1 (unknown, microscopy) PMID:7499352
- yam8 (plasma membrane stretch-activated calcium ion channel Yam8): ehs1-1 (amino_acid_mutation, microscopy) PMID:11016847
